Set: anterior nuclei
Species: Mus musculus
Database: Enrichr library Allen Brain Atlas
Set type: genes expressed above or below the brain average in a brain structure
Resource: http://www.brain-map.org/

Up-regulated or higher (301):
Pltp, Drc11, Inpp4b, Nfatc1, Crb1, Ace, Nkd1, Ero1b, Lamc3, Lamp2, Trpv4, ADH1C, Or14j1, Limd1, Cldn2, Ybey, Ankrd44, LOC101929327, C1ORF192, Or6n1, Slc6a16, Acaa2, Pcolce2, Col9a3, Inpp5a,
L1cam, Crls1, Pax1, P2ry1, Gjc1, Ppfibp1, Map3k8, Slitrk6, Prlr, Rrad, Lrtm2, Pyy, Chst10, C9ORF142, C9ORF135, Osbpl3, Tnfaip8, Epha1, Samd5, Rbfox1, Col27a1, Cep152, Maob, Myo5c, Trpv2,
Foxm1, Avpi1, Cd63, Lrrc23, Foxa2, Far2, Ccdc134, Hnrnph3, Spag16, Trpm3, Arhgap42, Rora, Gbx2, Lrrc46, Col2a1, Ddah1, Duox1, Cnn3, Slc31a1, Gkn2, Phactr2, Tnnt1, Tbck, Gpr4, Col8a2,
Fbxo36, Rasl11a, Nanos3, Tekt1, Fign, Suv39h2, Zmat4, Dnajc3, Ttll10, Kcnj13, Lrrc36, Osbpl5, Bloc1s1, Efhc1, Slc39a13, C15ORF26, Prkcd, Rgs20, Pdp1, Col25a1, Ttc21a, Itgb2, Tekt5, Fah, Efhc2,
F2r, Tln2, Ccdc136, Dbi, Ampd1, Ly6g6c, Gss, Chrna4, Dynlt4, Tmem107, Zan, Trpm6, Gpr12, Capsl, Rgs16, Mgst2, Igsf9b, Cab39l, Mcub, RNASET2, Septin10, Atp11a, Odad2, Pter, Adra2b,
Plekha7, Prox1, DEFB116, Txndc8, Cntn4, Pakap, Cdhr4, Lss, Ctsc, Calml4, S100a13, Gbe1, Mrps28, Zfp579, Cd55, Phlpp1, TMEM110-MUSTN1, CCDC169-SOHLH2, Mrgprd, Olr1, Spag8, Mapk15, Prps2, Fryl, Naa30,
Tifa, Trp53i13, Musk, C11ORF88, Ramp3, Xkr9, Ndor1, Cd3d, Tcf7l2, Dnali1, Enkur, Stxbp4, B9d1, Plekhg1, Irf8, Grk5, Grid2ip, Abca9, Or4k5, Prkch, Zic1, Scarb1, Ttr, Lrp10, Xrra1,
LHFP, Id4, Wfdc2, C10ORF107, Odad1, Pappa2, Rbm27, Steap1, Pbxip1, Gabrd, Adgrg7, Fabp5, Krt18, ZNF226, Ptpn3, Pnp, Ca12, Sema3b, Ppfibp2, Stard10, Tmem72, Idh2, Fem1c, Smad2, LOC100505767,
Syt9, Irag1, Ifnb1, Clec4d, Awat1, Cldn1, Syt6, Ebi3, Rin3, Tnfsf8, Ntng1, Cyb5r2, Cd9, Nanos1, Prom2, Lef1, Rrm2, Atp7a, Dynlrb2, Eml3, Aqp1, Scarf1, St6galnac2, Sntb1, Shisal1,
Rspo1, Meig1, Fam151b, Mical2, Sostdc1, Rorb, Timp3, Epo, Tshr, Ak7, Rab37, Cnksr3, Hesx1, Nid2, LOC100506944, Gpx1, Cwh43, Nectin4, Or4n5, Ggh, Cnmd, Cit, Mospd2, Necab1, Sema4d,
Fhdc1, Msx1, Slc26a11, Creg1, Slc39a12, Ptges3l, Serpinh1, Grm1, Rbm47, Clmn, Sh3d19, Mefv, Ptpn4, Igfbp5, Ripk4, Marco, Mrpl41, Vwa3a, 1700024G13Rik, Atp11c, Sorbs3, Kcnj12, C20ORF96, Kif9, Snx29,
Ap4m1, Loxl2, Mfrp, Tbc1d21, Dsg4, Ankrd2, Hydin, Abca4, Awat2, Pcolce, Acacb, Triobp, Abhd12b, Zic4, Tssk4, Shc1, Iah1, Kcnc2, Tpd52l1, Ccdc125, Vangl1, Rarres2, C2ORF40, Amotl1, Dlec1,
Flnb

Down-regulated or lower (300):
Lysmd3, Arl5a, Zswim3, Birc2, Bcas2, Mfsd6, Best2, Zdhhc20, Nfxl1, Iqsec3, Inpp5f, Negr1, LOC100129361, Mtf2, Fbxw5, Rassf1, Olfml2b, Fgr, Pkig, Traf3ip3, Tmem218, Htra1, Art5, Ada, Entpd6,
Galnt11, Cmbl, Tmem128, Fxyd6, Serpini1, Washc1, Grpr, Kifc1, Trpc5, Lhx5, Xirp1, Ppp2r2b, Slc52a2, Hsd17b2, Tcerg1, Tmem143, Fscn2, Pcsk1, Slc35f5, Scrg1, Slc38a7, Acot8, Megf8, Sfrp1, Nptx1,
Mmaa, Tsc1, Pfkfb3, Rpp25, Nova1, Ints8, Ndn, Ubl4a, Pim2, Insyn2a, Erp29, Ephb4, Kpna3, Abi2, Rnf40, Mpp1, Ube2v1, Brd8, C6ORF203, Sms, Rab9, Tfap2a, Cdk5, Guca1b, Syn3,
Ugdh, Stac2, Leprot, Gmfb, Mageh1, Slc35b2, Ppip5k2, Gspt2, Hmox2, Maml3, Gbp5, Gmps, Ldoc1, Adra1a, Enox2, Vars2, Mat1a, Rbl1, Tle6, Erbb2, Sv2c, Dner, Cdkn2b, Uncx, Hectd2,
Vps26b, C19ORF43, Arnt2, Eml4, Trmt9b, Gpr171, L3mbtl4, Lair1, Poc5, Pabpc4, Svop, Tle1, Apoa2, Nutf2, Ssbp2, Cdh20, Rcl1, Kcnk13, Cnot4, Mkln1, Tmem125, Tead2, Kdm1a, Slc9a6, Gfpt2,
Gab3, Cbx3, Tnni3, Ddx39a, Socs5, Fam135b, Akr1b10, Septin14, Dok5, Tmem219, Alg2, ZNF606, Eif4a3, Vkorc1l1, Brd3, C19ORF60, Gfm2, KIAA0196, Tnfrsf12a, Sec24b, Rnf208, Fhl5, Pnlip, Rax, Mcm3ap,
Tmed4, Dmac2l, Spns2, Sgcz, Ilf2, Mlc1, Cntnap4, Lyzl1, Asb6, Pold2, Itfg1, Vash1, Arl5b, Rnf128, Sgcd, Mbnl3, Hemk2, Naa10, Fuca2, Asphd2, Mstn, Mtf1, Rcan1, Cnr1, Scamp3,
Szt2, Pef1, Dcaf17, Taf4b, Duoxa1, Arhgdig, Traf7, Bnip3, Washc4, Pcdh7, Il2rb, Camk2g, Barhl1, C15ORF39, Trib2, Vmo1, Aldh1l2, Rbck1, Col4a2, Etaa1, Gpr85, Slc4a7, Msrb2, Retn, Rps19,
Tyr, Stx12, Lrrc4b, Crybb1, Mrps18c, Cabp7, Gnaz, Mcrip2, Parm1, Otud6b, Trpc7, Apoc2, Dop1b, Cdh18, Omg, Rnd3, C1ORF21, Adgrl2, Cpt1c, Nup42, Cnga2, Srgap3, Zzz3, Rpl37a, Csk,
Elmod1, Slc26a8, Rps12, Ankmy2, Pxn, Dcaf4, Dnajb12, Col11a1, Cln3, Kcnv2, Pfn2, Tmem240, Zfp608, Slc36a4, Amy2b, Cdk2ap1, Abhd16a, Psd, Ppm1g, Rgs10, Penk, Trappc4, Kpna1, Gjd2, Sclt1,
Bscl2, Cdkn2c, Col19a1, Dpf2, Prss12, Ryr2, Manbal, Pde3b, Dpysl4, Tbata, Kcnc4, Agtr1a, Ppm1d, Grem2, Pcdh11x, Tpbg, Cdx2, Prmt2, Aplnr, Mlx, Ilkap, Rps7, C17ORF62, Soat2, Slc16a4,
Cldnd1, Lmnb2, Mogat2, Csnk2b, Cckar, Scg2, Trappc2l, Mthfd2, Mpp4, Nrap, Gna15, Rragc, Tmem106c, Zg16, Atp5if1, Ccnh, Aasdhppt, Grid2, Mrps12, Crhr1, Tmem11, Foxb1, Pin4, Tmem9b, Gtf2h2
